Organism: Homo sapiens
Source: Enrichr library Rare Diseases AutoRIF ARCHS4 Predictions
Set type: genes associated with a disease
Resource: https://amp.pharm.mssm.edu/geneshot/

Genes (200):
NCS1, LGI3, SLC6A1, GAS7, TPPP, DNAJC6, RIMS3, CLIP3, GRIN2A, MAPK8IP1, TMOD2, SYT11, SPTBN4, LONRF2, SRCIN1, RUNDC3A, MAP1A, SLC8A2, IQSEC3, RASGRF1, PHYHIP, LMTK3, PRKAR1B, ATP2B3, PKD1,
SCAMP5, TMEM151B, SCN2B, CTIF, ARHGEF25, CHRM1, YWHAH, ABCA2, GDI1, SNAP91, CAMK2B, PPFIA4, DNAJB2, NRXN2, GABRA1, PRKCG, SLC12A5, NFASC, KIAA0513, KCNA2, CADM3, FAIM2, SV2A, CADM2, ASPNAT,
PPP3R1, GABBR2, NPTXR, KCNH3, APLP1, GNAO1, ZNF365, MAPRE3, SYT7, CLSTN3, KCNS1, SNAP25, DOCK3, IDS, DLG4, THRA, PEX5L, CA11, CALM3, CLCN4, ADGRB2, VSNL1, DIRAS2, FAM131B, PHF24,
SLC6A7, ATP2B2, SCN4B, CPNE6, MCF2L, CAMK2N1, BSN, B3GAT1, KCNC3, RAP1GAP, UNC13A, PLEKHB1, KCNQ2, KCNC1, RAPGEF4, CPLX1, FBXL16, RAB3A, SV2B, RP5-1187M17.10, NCDN, KIF1A, PNMA8B, NDRG2, JPH3,
SYNGR1, SNPH, SLC25A23, PREPL, HPCAL4, RBFOX1, GRIN1, GABARAPL1, TSPAN7, ATP6V0A1, ADAM11, MTURN, GABBR1, APBB1, SLC1A2, KCNA1, CAMK2A, NRGN, SULT4A1, CALM1, EPB41L1, ADCY1, SPTAN1, PRKCE, KCNJ4,
ENO2, NAPB, DIRAS1, CHD5, CDK5R2, SCN1B, HAPLN4, MAPT, PCDHGC5, PRRT1, SEPTIN4, LYNX1, SYN1, CEND1, KCNT1, STXBP1, KIF3C, RBFOX3, GPRC5B, PSD, SYP, KIF5A, GALNT17, HCN1, SYN2,
STX1A, KCNC2, CHN1, HPCA, DLGAP1, PPP2R2C, CPLX2, TEF, SNCB, OLFM1, MAPK8IP2, ADAM22, TUBB4A, AGAP2, SEPTIN5, CNTNAP1, SLC22A17, CABP1, HCN2, GABRD, VAMP2, FAM163B, DNM1, TMEM59L, CAMKK2,
RAB6B, ATP1A3, NDRG4, YWHAG, SYT1, AK5, STX1B, NGEF, ATP9A, NPTX1, APBA1, RPH3A, SLC6A17, SLC17A7, KNDC1, UNC5A, KCNJ9, PDZD4, CASKIN1, GABRG2, MAP3K10, PRRT2, BRSK1, PACSIN1, TOM1L2

Gene list: Glucose transporter type 1 deficiency syndrome
